Set: ANP32B
Organism: Homo sapiens
Source: Harmonizome dataset MSigDB Cancer Gene Co-expression Modules
Set type: co-expressed gene
Association: gene-gene associations by co-expression of genes across collections of microarray samples
Measurement: gene expression by microarray or RNA-seq
acidic (leucine-rich) nuclear phosphoprotein 32 family, member B.  (NCBI Entrez Gene Database, 10541)
Link: http://www.broadinstitute.org/gsea/msigdb/cards/MORF_ANP32B

Genes (234):
ACP1, ANAPC5, ANP32B, ANP32E, AP2M1, APRT, ATP5F1A, ATP5F1C, ATP5PO, ATXN10, AURKB, AZIN1, BANF1, BCL7B, BTF3, BUB3, CALM3, CANX, CBX3, CCNI, CCT2, CCT7, CDC123, CEP57, CHD4,
CLIC1, CLNS1A, CNBP, COMMD4, COPE, COPS3, COPS5, COPS6, COX4I1, COX5B, COX6A1, COX6B1, COX7A2L, COX7C, CSNK2B, CTBP1, CTCF, CYC1, DAZAP2, DDOST, DDX39A, DDX49, DEK, DNAJC9, DRAP1,
DRG1, DUT, EBP, EEF1B2, EEF1D, EEF1G, EEF2, EIF3C, EIF3E, EIF3G, EIF3H, EIF3K, EIF3M, EIF4A1, EIF4B, EIF4G2, EIF4H, ELOC, ERP29, EXOSC8, FAM168B, FAU, FBL, FUS, FXR1,
GAMT, GANAB, GAR1, GDI2, GNAS, GNB2, GTPBP1, H2AZ1, H2AZ2, HADHA, HAT1, HDAC1, HDGF, HINT1, HMGB1, HMGB2, HMGN1, HMGN2, HNRNPA1, HNRNPA3, HNRNPAB, HNRNPC, HNRNPD, HNRNPL, HNRNPU,
HNRNPUL1, HPRT1, HSP90AA1, HSP90AB1, HSPD1, HTRA2, IFT25, ILF2, ILF3, IST1, JTB, KARS1, KHDRBS1, LSM7, LYPLA1, MACROH2A1, MCM5, MCM6, MCM7, MRPL9, MTDH, NACA, NAP1L1, NDUFA1, NDUFS3,
NDUFV1, NONO, NPM1, NUCLEOLIN, NUDT1, NUP153, PABPC1, PARK7, PCBP2, PCLAF, PCMT1, PCNA, PDAP1, PHB2, POLE3, PPIA, PPM1G, PPP1CA, PPP2R1A, PRPS1, PSMB1, PSMB4, PSMB7, PSMC1, PSMD8,
PTBP1, PTGES3, PUF60, RACK1, RAD21, RAD23A, RALY, RAN, RBBP4, RBMX, RNPS1, RPL10A, RPL11, RPL14, RPL18, RPL21, RPL24, RPL30, RPL36AL, RPL5, RPL6, RPL7, RPLP2, RPS12, RPS24,
RPS27A, RPS6, RSL1D1, SART1, SDHA, SERBP1, SET, SF3A1, SF3A2, SF3B2, SKP1, SLC25A3, SMARCD2, SMC4, SNRNP200, SNRPA, SNRPA1, SNRPB, SNRPD2, SNRPE, SNX3, SOD1, SRI, SRP14, SRP9,
SRSF1, SRSF2, SRSF3, SRSF9, SSR2, STARD7, SUMO1, SUMO2, SUMO3, SUZ12, TAF11, TAF7, TARDBP, TATDN2, TCEA1, TRA2B, TRIM28, TUFM, U2AF1, UBA2, UBE2I, UBE2L3, UQCRB, UQCRFS1, UQCRH,
URM1, USP1, VBP1, VDAC2, VRK1, XRCC6, YBX1, YWHAQ, YWHAZ
